# alendronate pharmacodynamics pathway

Organism: Homo sapiens
Source: Rat Genome Database Pathway Ontology annotations
Evidence codes: EXP inferred from experiment

The pathway of alendronate-target interaction and of the biochemical or physiological responses to drug. Alendronate is a nitrogenous bisphosphonate drug used to treat bone diseases. Genetic variations can cause differences in the response of the organism to the drug.

Genes annotated directly: EXP from SMPDB (22):
- ACAT2 (acetyl-CoA acetyltransferase 2)
- CYP51A1 (cytochrome P450 family 51 subfamily A member 1)
- DHCR24 (24-dehydrocholesterol reductase)
- EBP (EBP cholestenol delta-isomerase)
- FDFT1 (farnesyl-diphosphate farnesyltransferase 1)
- FDPS (farnesyl diphosphate synthase)
- GGPS1 (geranylgeranyl diphosphate synthase 1)
- HMGCR (3-hydroxy-3-methylglutaryl-CoA reductase)
- HMGCS1 (3-hydroxy-3-methylglutaryl-CoA synthase 1)
- HSD17B7 (hydroxysteroid 17-beta dehydrogenase 7)
- IDI1 (isopentenyl-diphosphate delta isomerase 1)
- LIPA (lipase A, lysosomal acid type)
- LSS (lanosterol synthase)
- MSMO1 (methylsterol monooxygenase 1)
- MVD (mevalonate diphosphate decarboxylase)
- MVK (mevalonate kinase)
- NSDHL (NAD(P) dependent 3-beta-hydroxysteroid dehydrogenase NSDHL)
- PMVK (phosphomevalonate kinase)
- SC5D (sterol-C5-desaturase)
- SOAT1 (sterol O-acyltransferase 1)
- SQLE (squalene epoxidase)
- TM7SF2 (transmembrane 7 superfamily member 2)

Identifier: PW:0002174
Parent terms: is a nitrogenous bisphosphonate pharmacodynamics pathway; is a alendronate drug pathway
